Organism: Danio rerio
Source: FishEnrichr library GO Molecular Function 2018
Set type: genes annotated to a Gene Ontology molecular function

Genes (31):
atp2a2a atp2b1b slc24a2b slc24a1 trpv4 trpv6 atp2b3b atp2b1a atp2b3a atp2a3 pkd2 atp2b4 trpv1 si:ch73-193i2 pkd1b pkd1l2a atp2a1 si:ch73-335m24 slc24a4a slc24a4b si:dkey-28b4 atp2b2 tmco1 atp2a1l atp2c1
mcu pkd2l1 slc24a3 LOC571043 slc24a5 atp2a2b

Gene list: calcium ion transmembrane transporter activity (GO:0015085)
